Organism: Macaca mulatta
Source: Gene Ontology annotations
Aspect: molecular function
Evidence codes: IEA electronic annotation

Genes annotated directly (1):
- NNT: enables, IEA

GO term: proton-translocating NAD(P)+ transhydrogenase activity
Catalysis of the reaction: H+(in) + NAD+ + NADPH = H+(out) + NADH + NADP+.
Identifier: GO:0008750
Parent terms: is a proton transmembrane transporter activity; is a oxidoreduction-driven active transmembrane transporter activity; is a active monoatomic ion transmembrane transporter activity
